# Fukuyama congenital muscular dystrophy

Organism: Saccharomyces cerevisiae S288C
Source: Alliance of Genome Resources disease annotations
Evidence codes: IEA electronic annotation

A congenital muscular dystrophy-dystroglycanopathy type A that is characterized by muscle weakness, failure to thrive, severe intellectual and developmental disability, impaired vision and cardiac abnormalities and has material basis in mutation in the FKTN gene that produces the fukutin protein.

Associated genes (2):
- MNN14 (Mnn14p): implicated via orthology, IEA based on FKTN (Hsa), Fktn (Mmu) | marker via orthology, IEA based on FKTN (Hsa)
- MNN4 (Mnn4p): marker via orthology, IEA based on FKTN (Hsa) | implicated via orthology, IEA based on FKTN (Hsa), Fktn (Mmu)

Identifier: DOID:0050559
Synonyms: FCMD; Fukuyama CMD; Fukuyama muscular dystrophy; Fukuyama Syndrome; Fukuyama type cerebromuscular dystrophy; Fukuyama type congenital muscular dystrophy
Parent terms: is a congenital muscular dystrophy-dystroglycanopathy type A
